23660593
Homo sapiens, miEAA, miRBase Pubmed precursor

microRNAs (8):
hsa-mir-548ba, hsa-mir-7973-1, hsa-mir-7973-2, hsa-mir-7974, hsa-mir-7975, hsa-mir-7976, hsa-mir-7977, hsa-mir-7978
